oxidized purine DNA binding
Arabidopsis thaliana, Gene Ontology annotations

Binding to a DNA region containing an oxidized purine residue.

Identifier: GO:0032357
Synonyms: oxidised purine DNA binding; oxidized purine base DNA binding; oxidized purine nucleobase DNA binding
Parent terms: is a oxidized DNA binding
Aspect: molecular function
Evidence codes: IBA biological aspect of ancestor

Genes annotated directly (1):
- AT4G12740 (HhH-GPD base excision DNA repair family protein): enables, IBA
